# PMC10243463__F1

Organism: Homo sapiens
Source: Harmonizome dataset PFOCR Pathway Figure Associations 2024
Set type: pathway
Association: protein-pathway associations extracted from figures in published literature
Measurement: association by literature curation

BMP4 signaling in trophoblast emergence from pluripotency (Pathway Figure Optical Character Recognition, )

Genes (9):
- XIAP (X-linked inhibitor of apoptosis)
- BMPR2 (bone morphogenetic protein receptor type 2)
- BMPR1A (bone morphogenetic protein receptor type 1A)
- TAB1 (TGF-beta activated kinase 1 (MAP3K7) binding protein 1)
- ACVR2B (activin A receptor type 2B)
- TGFBR2 (transforming growth factor beta receptor 2)
- ACVR2A (activin A receptor type 2A)
- BMP4 (bone morphogenetic protein 4)
- ACVR1C (activin A receptor type 1C)

Study: PMC10243463
Link: https://pfocr.wikipathways.org/figures/PMC10243463__F1.html
